Organism: Homo sapiens
Source: miEAA, NPInter mature

microRNAs (1):
hsa-miR-328-3p

microRNA set: BTBD10
